Organism: Saccharomyces cerevisiae S288C
Source: Saccharomyces Genome Database phenotype annotations

Genes whose perturbation gives this phenotype (1):
- STT4 (1-phosphatidylinositol 4-kinase STT4): null, classical genetics, permissive temperature (25°C) PMID:8152413

Phenotype: cell cycle progression through the G2/M phase transition: increased duration (glucitol)
Parent terms: is a cell cycle progression through the G2/M phase transition: increased duration
